Organism: Homo sapiens
Source: GenCC gene-disease validity submissions

Genes (1):
- IL1RAP (interleukin 1 receptor accessory protein): limited (autosomal recessive, PanelApp Australia) PMID:31954058

Disease: nephrotic syndrome of childhood - steroid sensitive
Identifier: MONDO:0044781
